# protease mediated signaling via protease-activated receptor 2

Organism: Homo sapiens
Source: Rat Genome Database Pathway Ontology annotations
Evidence codes: TAS traceable author statement

Protease-activated receptor 2 (PAR2/F2RL1) is primarily a target of coagulation factor 10, but other proteases can prompt or disarm it. PAR2  signaling plays important roles in the cardiovascular and immune systems.

Genes annotated directly (2):
- F2RL1 (F2R like trypsin receptor 1): TAS PMID:27126649
- F10 (coagulation factor X): TAS PMID:27126649

Identifier: PW:0002608
Parent terms: is a protease mediated signaling pathway
